Organism: Rattus norvegicus
Source: MSigDB C2, Enrichment Map gene sets
Note: members projected from human orthologs

Genes (39):
- Pik3cd (phosphatidylinositol-4,5-bisphosphate 3-kinase, catalytic subunit delta)
- Sh3gl2 (SH3 domain containing GRB2 like 2, endophilin A1)
- Usp8 (ubiquitin specific peptidase 8)
- Dnm1 (dynamin 1)
- Egfr (epidermal growth factor receptor)
- Ube2d1 (ubiquitin-conjugating enzyme E2D 1)
- Cbl (Cbl proto-oncogene)
- Zfyve28 (zinc finger FYVE-type containing 28)
- Ube2d2 (ubiquitin-conjugating enzyme E2D 2)
- Hgs (hepatocyte growth factor-regulated tyrosine kinase substrate)
- Epn1 (Epsin 1)
- Tsg101 (tumor susceptibility 101)
- Pik3cb (phosphatidylinositol-4,5-bisphosphate 3-kinase, catalytic subunit beta)
- Itsn1 (intersectin 1)
- Hras (HRas proto-oncogene, GTPase)
- Stambp (Stam binding protein)
- Amph (amphiphysin)
- Pik3r2 (phosphoinositide-3-kinase regulatory subunit 2)
- Sh3kbp1 (SH3 domain-containing kinase-binding protein 1)
- Pik3r1 (phosphoinositide-3-kinase regulatory subunit 1)
- Rab5a (RAB5A, member RAS oncogene family)
- Cblb (Cbl proto-oncogene B)
- Lrig1 (leucine-rich repeats and immunoglobulin-like domains 1)
- Ptk2 (protein tyrosine kinase 2)
- Egf (epidermal growth factor)
- Synj1 (synaptojanin 1)
- Arhgef7 (Rho guanine nucleotide exchange factor 7)
- Ube2d3 (ubiquitin-conjugating enzyme E2D 3)
- Kras (KRAS proto-oncogene, GTPase)
- Eps15 (epidermal growth factor receptor pathway substrate 15)
- Grb2 (growth factor receptor bound protein 2)
- Spry2 (sprouty RTK signaling antagonist 2)
- Chmp3 (charged multivesicular body protein 3)
- Sos1 (SOS Ras/Rac guanine nucleotide exchange factor 1)
- Nras (NRAS proto-oncogene, GTPase)
- Raf1 (Raf-1 proto-oncogene, serine/threonine kinase)
- Src (SRC proto-oncogene, non-receptor tyrosine kinase)
- Shc1 (SHC adaptor protein 1)
- Pik3r3 (phosphoinositide-3-kinase regulatory subunit 3)

Pathway: PID_ERBB1_INTERNALIZATION_PATHWAY
